# NSL complex

Organism: Rattus norvegicus
Source: Gene Ontology annotations
Aspect: cellular component
Evidence codes: IBA biological aspect of ancestor; IEA electronic annotation; ISO sequence orthology; ISS sequence or structural similarity

A histone acetyltransferase complex that catalyzes the acetylation of a histone H4 lysine residues at several positions. In human, it contains the catalytic subunit MOF, NSL1/KIAA1267, NSL2/KANSL2, NSL3/KANSL3, MCRS1, PHF20, OGT1, WDR5 and HCF1.

Genes annotated directly (11):
- Hcfc1 (host cell factor C1): part of, ISO
- Kansl1 (KAT8 regulatory NSL complex subunit 1): part of, IBA; ISO
- Kansl1l (KAT8 regulatory NSL complex subunit 1-like): part of, IBA
- Kansl2 (KAT8 regulatory NSL complex subunit 2): part of, IBA; IEA; ISO
- Kansl3 (KAT8 regulatory NSL complex subunit 3): part of, ISS; IBA; IEA; ISO
- Kat8 (lysine acetyltransferase 8): part of, ISS; IBA; IEA; ISO
- Mcrs1 (microspherule protein 1): part of, IBA; ISO
- Ogt (O-linked N-acetylglucosamine (GlcNAc) transferase): part of, ISO
- Phf20 (PHD finger protein 20): part of, IBA; IEA; ISO
- Phf20l1 (PHD finger protein 20-like 1): part of, IBA
- Wdr5 (WD repeat domain 5): part of, IBA; ISO

Identifier: GO:0044545
Synonyms: non-specific lethal complex
Parent terms: is a H4 histone acetyltransferase complex
